Relations of Homo sapiens XYLB in curated interaction databases, through Pathway Commons

XYLB interacts with AGL (BioGRID) [PMID 35831314]; BCAR1 (BioGRID) [PMID 33001583]; DUSP12 (BioGRID) [PMID 35831314]; HNRNPL (BioGRID) [PMID 28611215]; NUP210P1 (BioGRID) [PMID 33961781]; RPE (BioGRID) [PMID 26344197]; SCRN2 (BioGRID) [PMID 26344197]; SERPINB6 (BioGRID) [PMID 26344197]; SMARCA2 (BioGRID) [PMID 31753913]; TALDO1 (BioGRID) [PMID 26344197]; THOP1 (BioGRID) [PMID 22939629]; ZRANB1 (BioGRID) [PMID 35944360].